# PMC8390679-41467 2021 25186 MOESM5 ESM.xlsx-SOX2-Members Of The SOX2 Regulon As Identified By SCENIC SOX2

Organism: Homo sapiens
Source: Enrichr library Rummagene transcription factors
Set type: gene sets mined from supplementary tables of open-access papers
Resource: https://rummagene.com/

Genes (40):
ADD2, ADGRL2, ARHGAP22, BEX1, BEX2, BTG1, CHN1, CHST15, CTSL, CTSV, DGKZ, DIDO1, DTX2, EFHB, EPHB6, FBXL14, ID4, IGFBP2, IQGAP2, LPL, MYO1E, NES, OLFM2, PCNX2, PIM2,
PPP2R1B, PROSER1, PRR7, RBPJ, RTN1, SASH1, SEMA3A, SLC23A2, SYT5, SYTL1, TIMP4, TRIM60, TTLL6, ZCCHC7, ZSCAN10

Study: PMC8390679
